# visceral heterotaxy 6

Organism: Rattus norvegicus
Source: Alliance of Genome Resources disease annotations
Evidence codes: IEA electronic annotation

A visceral heterotaxy that is has material basis in homozygous mutation in the CCDC11 gene (CFAP53) on chromosome 18q21.

Associated genes (1):
- Cfap53 (cilia and flagella associated protein 53): implicated via orthology, IEA based on CFAP53 (Hsa)

Identifier: DOID:0051020
Synonyms: HTX6; Visceral Heterotaxy 6, Autosomal
Parent terms: is a autosomal recessive disease; is a Visceroatrial Heterotaxy, Autosomal Recessive
